GO term: translation elongation factor activity
Species: Nakaseomyces glabratus CBS 138
Database: Gene Ontology annotations
Description: Functions in chain elongation during polypeptide synthesis at the ribosome.
Identifier: GO:0003746
Parent terms: is a translation factor activity
Aspect: molecular function
Evidence codes: IEA electronic annotation

Genes annotated directly: enables, IEA (5):
CAGL0F01529g, CAGL0I01430g, CAGL0L05148g, CAGL0L12760g, EFB1
